Organism: Homo sapiens
Source: Enrichr library Transcription Factor PPIs
Set type: proteins that physically interact with the named protein or belong to its complex

Genes (248):
ABL1, AMPH, AP1G1, APC, APLP2, APP, AR, ARRB1, ASCC1, ASCC2, ASCC3, ATF1, ATF2, ATF3, ATF4, ATM, BARX2, BATF, BATF3, BBS7, BCL3, BCL6, BRCA1, CBFB, CCND1,
CDK2, CDK3, CDKN1A, CEBPA, CHD3, CHL1, CITED1, COP1, COPS2, COPS3, COPS4, COPS5, COPS6, COPS7A, COPS8, CPEB1, CREB1, CREB3, CREB5, CREBBP, CSK, CSNK2A1, CSNK2A2, CSNK2B, CTNNB1,
CXCL1, CXCL8, CYLD, DAB2, DACH1, DDIT3, DDX21, DHX9, EDF1, EGR1, ELF3, ELOF1, EN1, EP300, EPHB4, ERG, ESR1, ETS1, ETS2, ETV5, FBXL12, FBXW7, FHL2, FOS, FOSB,
FOSL1, FOSL2, GAD1, GATA2, GDNF, GGA1, GOPC, GPS1, GSK3A, GSK3B, GTF2B, GTF2E2, GTF2F1, GTF2F2, HCFC1, HDAC1, HDAC2, HDAC3, HDAC4, HDAC9, HDGF, HERC1, HHEX, HIF1A, HMGA1,
HNRNPM, HOOK2, HOXA9, HOXC8, HOXD12, HSP90AA1, HSPA8, IKBKB, IKBKG, IRAK1, ITCH, ITPK1, JDP2, JUNB, JUND, KAT7, KDM2B, KPNA2, LEF1, M6PR, MACF1, MAF, MAFB, MAP2K4, MAP2K7,
MAP3K1, MAPK1, MAPK10, MAPK11, MAPK15, MAPK3, MAPK8, MAPK9, MAPKAPK5, MAPRE3, MAZ, MBD3, MDM2, MOK, MTA1, MTA3, MTOR, MUC1, MYBBP1A, MYC, MYOD1, NACA, NAT14, NCOA1, NCOA2,
NCOA3, NCOA6, NCOR2, NECAP1, NEDD4, NEFM, NFATC2, NFE2L1, NFE2L2, NFKB1, NFYA, NR3C1, NR5A1, NRIP1, NTRK3, NUMB, PACS1, PAK2, PHOX2A, PIAS1, PIAS2, PIN1, PLK3, PML, POU1F1,
PPP2R2B, PPP2R2D, PPP3CB, PPP4C, PRKD1, PRKDC, PRRC2A, RABEP1, RACK1, RB1, RBM39, RELA, RNF187, RPL18A, RPS6KA2, RUNX1, RUNX2, SARS1, SENP2, SIRT1, SKI, SLC4A8, SMAD2, SMAD3, SMAD4,
SMARCA2, SMARCB1, SMARCD1, SMARCD3, SNAPC5, SNRK, SOX10, SOX8, SP1, SPI1, SPIB, SRY, SS18, STAT1, STAT3, STAT4, STAT6, STRN4, SUMO1, SUMO2, SUMO3, SUMO4, TAF1, TAF4, TBP,
TCF20, TCF4, TCL1A, TDG, TGIF1, TOP1, TOP2A, TPM1, TPM2, TRAF2, TRIP4, TSC22D3, TSG101, TUBA1A, TUBB, UBB, UBC, UBE2I, USP9X, UTRN, VAV1, VDR, VRK1

Set: JUN
